Mural cell, Central nervous system
Mus musculus, CellMarker 2.0

Cell Ontology: CL:0008034
Papers: A spatial and cellular distribution of rabies virus infection in the mouse brain revealed by fMOST and single-cell RNA sequencing. Clinical and translational medicine 2022 (PMID 35051311)
Tissue: Central nervous system
Condition: normal

Marker genes (1):
- Vtn (vitronectin): experiment (PMID 35051311)
